# extracellular space (GO:0005615)

Organism: Sus scrofa
Source: miEAA, GO Annotations indirect mature

microRNAs (1):
ssc-miR-361-3p
